ZBTB4 (zinc finger and BTB domain containing 4)
Homo sapiens, ChEA3 tissue library, brain

Content: genes co-expressed with the factor in samples of this tissue

Co-expressed genes (300):
SIRPA, CBX7, KCNJ9, CLSTN1, TOM1L2, FAIM2, IQSEC3, CNTNAP1, MINK1, SYNGR1, RP5-1187M17.10, KNDC1, TPPP, JPH4, GNAO1, STX1B, SLC12A5, SNPH, MAPK8IP3, SLC8A2, DLG4, PACSIN1, ATP1A1, GABBR1, PTK2B,
CPLX2, SLC6A17, PHYHIP, PRNP, RPH3A, NDRG4, SCAMP5, SLC6A1, CAMTA2, IQSEC2, SPOCK2, KCNAB2, NCDN, DMTN, PPP2R2C, SYN1, EEF1A2, KLC2, JPH3, TLE5, GAS7, FBXO41, DNM1, SLC17A7, CLIP3,
PIP5K1C, IQSEC1, KIAA0513, BRSK1, MEF2D, RASGRF1, RUNDC3A, HCN2, ATP6V1G2, THRA, GRK2, MGLL, ATP1A3, CLSTN3, SLC22A17, NFIX, FBXL16, NPTX1, FKBP8, SEPTIN5, STXBP1, CAMK2B, ADAM11, CEP170B, TMEM151B,
LYNX1, ENO2, ASPNAT, SV2A, KIF5A, KIF1A, DNAJB2, CAMKK2, APBB1, NR1D1, COBL, KIFC2, DGKZ, WBP2, SNAP91, OGDHL, SH3GL2, GRAMD1B, FAM131B, DIRAS1, PPP2R5B, ABTB1, SLC6A7, KCNC3, GDI1,
GABARAPL1, JADE2, PRKAR1B, MTSS2, TUBB4A, SCN2B, MT-ND3, UNC5A, PITPNM3, ITPK1, PRKCG, NEURL1, SYP, NDRG2, MAPRE3, MAP3K10, SYT7, SPRYD3, PRRT1, SULT4A1, TMEM59L, PDZD4, NRXN2, ARHGEF25, TEF,
GOLGA7B, RAP1GAP2, MCF2L, HR, NCS1, GPR162, ATP2B2, RAP1GAP, CDH22, SCN1B, GABRD, SRCIN1, PPP1R9B, PI4KA, HPCAL4, ARHGAP23, SYN2, SLC25A23, KLF9, SPTBN2, KCNK1, PPP1R16B, B4GAT1, RNF112, ARF3,
DKK3, MAPK8IP2, RAB3A, ALDOC, MT-ND2, IGSF8, PSD, MAPK8IP1, AC255361.1, TNK2, ADORA1, PPFIA4, ATP2B3, LGI3, MADD, GIT1, PRRT2, EPB41L1, NPTXR, BCL2L2, CA11, ARHGEF4, CKMT1B, B3GAT1, PPP3R1,
NIPAL3, SPOCK1, TOLLIP, BSN, RIMS3, VAMP2, SYNPO, PNMA8B, CALM3, HTR5A, ATP6V0A1, CAMKK1, SNAP25, ABR, DNAJC5, AGAP2, GRIN2C, ADGRL1, FAM107A, GALNT9, CEND1, SNCB, GRIN1, AJM1, ZER1,
ATP1B2, LMTK3, RAB6B, YWHAH, TMCC2, PLEKHM2, ATP2A2, ST6GALNAC6, ZFYVE28, CTSF, NGEF, LMTK1, ATN1, AGAP3, NRGN, YPEL3, ANKH, RGS11, ABCA2, ADGRB2, CAMK2G, HID1, DLGAP3, CPLX1, ATP1A2,
RBFOX1, CPE, GRINA, DCTN1, SHANK1, BEGAIN, MICAL2, NRN1, NBL1, ABHD8, RAB11FIP5, TUBA4A, CD99L2, RTN1, PPFIA3, THY1, FBXO44, ZNF365, VIPR1, PANX2, RAPGEFL1, ZBTB47, EPHB6, CACNA1I, PKD1,
CAMK2A, CRY2, RCAN2, CBX6, DDN, DIRAS2, VWA5B2, TMEM63C, RUSC2, TTBK1, SEMA3G, MAP4, NISCH, PRKCZ, SLC60A1, DAB2IP, KCNH3, MLLT6, PEA15, CRACDL, CADM3, PLCH2, MT-ND4L, ABLIM3, RAB11FIP4,
ITM2B, APLP1, CLIP2, ITPKB, AHCYL1, NDRG1, ABCA3, NAPA, MGAT3, AIFM3, KCNC1, HPCA, NDFIP1, HAPLN4, KCNIP2, PIANP, GALNT17, DLGAP1, TNXB, CRTC1, ITM2C, UNC13A, SHISA7, YPEL4, GABRG2
